Organism: Homo sapiens
Source: Enrichr library DepMap WG CRISPR Screens Broad CellLines 2019
Set type: genes whose CRISPR knockout reduces the fitness of a cancer cell line
Resource: https://depmap.org/

Genes (327):
IFNA13, CCDC184, AHR, ATG2A, MGAT1, MEN1, VPS45, TAMALIN, PTCD1, TYMS, DPH5, CEACAM6, BET1, RAC3, ARMC5, CCDC87, C1orf74, DNAJC13, SOX10, CYB5R4, BBLN, UTP6, MYB, MED24, ICMT,
PLEKHN1, RELA, EEF1E1, CRTC3, NPIPA5, LAMTOR1, AIP, SMUG1, ILK, NDUFAF7, GTF2F1, PGM3, LRRC10B, MTRFR, NDUFS1, IGF1R, MTRF1L, OSBP, FURIN, ACLY, DLD, KDSR, ARID2, OR4D1, SLX1A,
H2AJ, NDUFB7, MED15, KCNC4, SSB, FCGR1BP, MRPL51, TADA1, SLC25A1, PIGO, TUBD1, TMED10, IER3IP1, RPUSD3, MRPL37, ATIC, LSM10, SCNM1, KXD1, DPH2, COX11, GON4L, FSAF1, CCDC85B, TAF5L,
H3C11, TIMM17A, TAF1A, HES5, RHOA, HMBS, KCNA10, WARS2, DDN, PACS1, EMC2, ADSS2, OVGP1, ZZZ3, ZNHIT1, ABT1, SREBF1, OR4A47, CPAMD8, LCMT1, POLR1G, CTBP2, AMD1, SUCO, PPHLN1,
OXA1L, NAA40, ATP5MG, MAP3K11, SLC22A25, DPH1, POLG, SLC4A7, MCRS1, AKIRIN1, ACSL3, YPEL4, ADAT3, FBXO42, BOLA2, LTB4R2, MRPL47, REXO2, NSUN4, ELOA, UBE2C, NDUFB2, STT3A, ESPN, ASF1A,
PFAS, PAICS, ACACA, MMP19, SPDYC, UMPS, IREB2, ZEB2, SMARCA4, HNRNPUL2, PPP1R14B, NDUFA10, MRPS28, PPP6R3, PNISR, COQ5, TTC14, BPTF, CAND1, TEFM, TMEM240, PYGM, UBQLN1, PCED1B, TAF12,
CEP152, ZC3H10, CCDC6, PDCD6IP, EPC2, TMEM242, TPM4, C19orf25, YME1L1, TRNAU1AP, TADA2B, MSL1, FOXL2, STRA13, TLK2, LYZL4, TUBA4A, FH, OXSM, H4C12, MAPK1, WWTR1, VPS72, RRAGA, DLST,
SPTSSA, PDCL, COA6, LINC02875, KCNK4, RBM4, BTAF1, BRD8, GTF2H5, CTU1, RBX1, MRPL24, EED, CARM1, CDCA3, MUS81, DPF2, HSP90AB1, FOXRED1, DOLPP1, TSC22D2, C17orf58, CDK12, MRPL44, FASN,
TRNP1, SMARCA5, RPL13A, FDX1, SYPL2, MRPS2, ZNF658, DPPA5, H2BC18, C12orf56, DNAJB6, SCYL1, H2AC18, NDUFB3, COX6A1, DDI2, NDUFA5, OR4N2, MZT2A, PPM1G, CAD, CDK4, GFPT1, TRMT61A, GLS,
FPGS, NDUFS8, NDUFC2, CENPP, BRMS1, BRIP1, ATXN7L3, CWC25, TEPSIN, AHCYL1, ELAVL1, MED25, DMRTA2, NGDN, RBM15, CABP4, GEMIN2, TIPRL, TRIM49C, PIAS1, PTP4A2, TM7SF2, CRTC2, C3orf38, CSH2,
CLCC1, NMNAT1, GPATCH1, SUDS3, DNAJA1, PALB2, UBE4B, PPIAL4D, MRPL22, GPHRA, CHKA, OR4D2, COQ7, PEA15, NAALADL1, ASPM, FIBP, H2BC15, SPRING1, TMEM167A, NANOG, IRS2, TMEM201, BRAF, PMM2,
PRP4K, OGDH, RFK, EPS8L3, SNRPA, RPUSD4, BORCS5, FBXW11, PPP2R2A, GNG3, H2BC10, SP2, CYB5B, MRPL48, SAP130, SCRT1, MAPKAP1, DUSP4, KIF20B, ARF6, SOX9, INTS12, IBA57, EP300, TAF6L,
NDUFB9, RANBP1, GNPNAT1, MECR, DCPS, KRT6A, NDUFA9, TRIT1, H2AC7, MRPL23, TESK1, MRPL46, COX19, GPR61, CLPB, H2BC21, UBAP2L, RCOR2, TBP, MON2, SUPT20H, ASF1B, LARP1, SMG8, PHC1,
SLC7A1, RPIA

Gene list: WM983B
